Organism: Mus musculus
Source: Alliance of Genome Resources curated wild-type expression
Aspect: anatomical structure

Genes expressed here (12):
- Pitx1 (paired-like homeodomain transcription factor 1): (TS15, RNA in situ) PMID:9226452
- Col4a5 (collagen, type IV, alpha 5): (TS23, RNA in situ) PMID:21267068
- Ambp (alpha 1 microglobulin/bikunin precursor): (TS20, RNA in situ) PMID:12204273
- Dll4 (delta like canonical Notch ligand 4): (TS21, RNA in situ) PMID:11578869
- Gnas (GNAS complex locus): (TS18, RNA in situ) PMID:11118888
- Pecam1 (platelet/endothelial cell adhesion molecule 1): (TS17, immunohistochemistry) PMID:23406903
- Akr1c6 (aldo-keto reductase family 1, member C6): (TS23, RNA in situ) PMID:21267068
- Synm (synemin, intermediate filament protein): (TS21, immunohistochemistry) PMID:15265691; (TS25, immunohistochemistry) PMID:15265691
- Acta2 (actin alpha 2, smooth muscle, aorta): (TS17, immunohistochemistry) PMID:8905017; (TS17, immunohistochemistry) PMID:23406903; 1 more
- Bmp4 (bone morphogenetic protein 4): (TS15, RNA in situ) PMID:7579524
- Kdr (kinase insert domain protein receptor): (TS20, RNA in situ) PMID:8223275; (TS18, RNA in situ) PMID:8223275
- Amer1 (APC membrane recruitment 1): (TS20, RNA in situ) PMID:20503382

Structure: umbilical artery extraembryonic part
Identifier: EMAPA:16372
Parent terms: part of extraembryonic arterial system; part of umbilical artery
